# Foxi1 (forkhead box I1)

Organism: Mus musculus
Source: DoRothEA, low-confidence levels D and E
Confidence scale: A (highest, curated) to E (lowest, predicted from motifs or co-expression)

Confidence E, negative mode of regulation (1):
- Cftr (CF transmembrane conductance regulator)

Confidence E, positive mode of regulation (729):
Tnfsf14, Ldha, Ubald2, Cyp2r1, Zdhhc13, Epha10, Fam107b, Nipal3, Atf7ip2, Lgals1, Tas2r110, Ubxn10, Sstr5, Tuba3a, Zfp493, Art5, Usp1, Clstn1, Tnrc18, Pbp2, Hba-a1, Foxg1, Etv4, Wdr37, Mrtfa,
Tmco4, Sox30, Igsf6, Dennd5a, Trpd52l3, Rnf182, Sycp2l, Zfp953, Hspa1b, Smarca2, Slc1a4, Acox3, Fdft1, Pitpna, Serpinb6b, Mvk, Cntd1, Tnnt3, Dnmt1, Tbc1d14, Swap70, Zfp708, Stk35, H2bw2, Aimp2,
Dhx57, Eif3b, Cdca2, Dock10, Zfp58, Dhrs7c, Nfkbib, Sec31b, Col1a1, Ermp1, Pcnt, Zfy1, Comp, H2-DMa, Wnt5b, Or4q3, Ica1, Ntf3, Ehf, E2f6, Tas2r123, Efcab6, Adgra3, Tlr2, Art1,
Hspa1l, Wnt4, Slx1b, Gpr108, Hexim2, Ing4, Kdm5a, A430005L14Rik, Zfp455, Uhrf2, Best1, Ttc39b, Dnajc16, Rhof, Rnase9, Kiz, Ubtd2, Rfpl4b, Tubb2b, Nudt2, Or51f1, Ssxb3, Hbb-y, Abr, Abcc9,
Alox15, BC035947, Prnd, Dpf3, Morn2, Actl6a, Phex, Mphosph9, Cltrn, Zfp87, Tas2r103, Arhgap6, Otulinl, Blm, Klrg1, Serpinb6e, Rbmxl2, Fbxo11, Kif1b, Piwil2, Or51v8, Prr11, Elmo1, Sdcbp2, C1qtnf7,
Defb15, Srsf2, Suz12, Ptprs, Trnp1, Rbl1, Pspc1, Smg1, Pcna, Dbi, Zfp85, Spc25, Mppe1, Nceh1, Fbxl18, Eps15l1, Slc25a27, Ncor1, Hba-a2, Kpna4, Xrn2, Frmpd4, Otulin, Rbp4, Ackr2,
Spsb3, Noc2l, Mgp, Mcm8, Itpr1, Aldob, Gan, Golph3l, Tmem33, Sec23b, Mtrfr, Or51f1d, Pdcd1lg2, Tubb4a, Tas2r109, Tle5, Sh3kbp1, Xlr5b, Raf1, Asgr1, Efhd2, Cat, Coa3, Tgif1, Ggct,
Kctd9, Tmem184c, Wdr35, Slfn2, Ssxb13, Cyp4a10, Ssxb1, Spam1, Cep89, Mtmr12, Sdhaf3, Camta1, Tmem9b, Slc47a1, Fcho1, Nup42, Errfi1, Prn, Nr2c2, Nfix, Tmem240, Sdha, Ift27, Nfyc, Nop14,
Tmprss15, Hdac9, Or51v14, Clec4g, Dux, Eif2ak1, H3c10, Golt1b, Rps6, Snrpa, Tekt1, Ano2, Hyal5, Atm, Get4, Trib3, Rergl, Prl, Or51f1e, Eif2b2, Cadm1, Arhgap21, Mid1, Eefsec, Rln1,
Or5p80, Zfy2, Slco1a1, Or52l1, Sp8, Iqub, M6pr, Gdf15, Irs4, Kcnip4, Hao1, Poln, Nup98, Zfp874a, Serpine2, Dnah5, Wbp2, Zswim4, Ndn, Cdyl, Slfn1, Or10a4, Acsm2, Lipg, Cacnb4,
Nrl, Mboat2, Mink1, Ddc, Ldb2, Nudt18, L3mbtl4, Slfn4, Rad51ap2, Rsl1, Zbtb14, Kdm4c, Vwa3b, Popdc3, Ska2, Cfd, Ifne, Higd1a, 2610028H24Rik, Aldh4a1, Fgd5, Zdhhc12, Tdrd3, Deaf1, Gstz1,
Rasgef1c, Tnp2, Numa1, Ap3d1, Zfp273, Gnat1, Or51m1, Eci2, Scyl3, Fam184a, Trim34a, Eef1e1, Serpinb6a, Synm, Ndufa9, Arhgef10l, Tas2r136, Tent5c, Vps37c, H2ac19, Hrh1, Dlgap1, Usp47, Rbm44, Dmrt2,
Lin28a, Gsk3b, Rcc2, Rbm14, Mmab, Edn1, Pigq, Zfp456, Myh14, Tas2r116, Macrod2, Sgcg, Napb, Zfp457, Tas2r129, Bahd1, Itfg2, Tex56, Zfp385a, Btbd10, Fer1l5, Glis3, Slco1a5, Rnf31, Prdm10,
Spag6l, Dysf, Hs3st3a1, Prr5l, Lrch4, Aldh1l1, Bclaf3, Dazap1, Ccng2, Zfp608, Slc7a8, Brsk2, Rps9, Duxf3, Vcf2, Ctf1, Psd3, Asgr2, Galnt15, Rbak, Prpf31, Insr, Krtap1-5, Lancl1, Prkcq,
Paip2b, Slc16a11, Cdkn1a, Rab3a, Rbm8a2, Bpgm, Ralgapa2, Pcdh9, Tnfrsf1a, Crb3, Sox5, Gprasp3, Ehbp1, Tex38, Lypla2, Zfp874b, Myo15a, Runx1, Ccdc61, B9d1, Reg1, Nsfl1c, Serpinb6c, Ercc4, Gna12,
Tusc2, Ninj2, Slc6a2, Nadk2, Cyp4a32, Nthl1, Map7d2, Tekt3, Calm1, Tysnd1, Ace2, Ripor2, Zfp72, Lipa, Ovol2, Serpind1, Pdgfrb, Zfp213, Gtf2e1, Slco1a6, Gpcpd1, Recql, Stam, Rsbn1l, Il5ra,
Arx, Tspan4, Prpf40b, Lss, Cyp4a31, Cep85, Prdm2, Net1, Mpdz, Fut8, Slfn3, Junb, Sirt2, Rbm8a, Btbd3, Dtl, Kcnq1, Clta, H2-Oa, Fam221a, Rnf181, Ubr4, Naa60, Cyp2u1, Zfp738,
Hnrnpul1, Klhl25, Fam20c, Dmrta2, Cxcl9, Stmn4, Kel, Epn2, Mical2, Nucb2, Fbxl16, Pgap2, Dedd2, Maml1, Sesn2, Rps6ka3, Fam32a, Il33, Cdh18, Tnrc6a, Alox12, Dmac2, Zc3h14, BC024978, Sun1,
Fam50b, Dlx2, Rp2, Tfpt, Or52j3, Rab11b, Mc2r, Zfp597, Polrmt, Glyr1, Slc26a4, Creb3l2, Defb34, Cd320, Tango2, Vps35l, Rnf212b, Cps1, Plgrkt, Abhd4, Megf9, Cpne9, Adi1, Rftn1, Eps8,
Dennd1a, Med21, Atad3a, Wscd1, Rtbdn, Mfsd11, Cyp39a1, Akap14, Tas2r115, Reg2, Calcb, Anapc5, Fam131c, Spata19, Dcaf11, Cirbp, Pla2g2a, Ssxb6, Whamm, E2f8, Tbc1d5, Cdc6, Ajuba, Cmtm5, Pxmp4,
Hykk, Sh3yl1, Ift88, Cdh10, Trim16, Atf2, Lipi, Zfx, Dnah2, Defb22, Gzmc, Prkd2, Numb, Med15, Slco1a4, Rps2, Trib2, Gnal, Or10g3, Neurl4, Riok1, D8Ertd738e, Tgfb1i1, Prkar1b, Kif24,
Fkbp8, Ssxb8, Cdk1, Nptx2, Arl8b, Acot7, Ndst3, Sec61a2, Wnt8b, Adap1, Pcyt1b, Irag1, Tas2r120, Rpgrip1, Mrpl51, Set, Klf6, Oscp1, Nedd4l, Tub, Drc10, Sh2d4a, Sertad1, Eif4g3, Hspa1a,
Mtr, Aldh3a1, Ppp1r13b, Tnk1, Cage1, Tubgcp5, Kcnab2, Lsm4, Gzmb, Ephx3, Focad, Rin2, Tcf3, Bnc2, Mtus1, Tas2r117, Abhd3, Tas2r113, Wdr90, Ncapd2, Nxph1, Serpinb6d, Trim68, Trp73, Tfap4,
Sp2, Hibadh, Ptf1a, Mrpl36, Kank1, Rpn2, Mprip, Laptm4a, Ndrg2, Hsh2d, Phka2, Tent5b, Ap1s2, Xlr5c, Fosb, Zfp397, Melk, Rhob, Ankrd28, Rpap3, Ssxb2, Tle4, Ppfibp2, Specc1, Acyp1,
Prmt2ip, B4galnt3, Trdmt1, Mid1ip1, Pnrc1, Otud5, Hacl1, Brd4, Ybx3, Klf1, Faap24, Fxyd2, Klrg2, Prnp, Rpl11, Bmal1, Aen, Ddias, Trim34b, Eci3, Apoo, Vash2, Arf2, Zfp595, Nop9,
Dhrs3, Hpcal1, Nav2, Frmd4a, Or5p57, Cdkl2, Nphp4, Sox12, Cep76, Miip, Iqcb1, Ap5z1, Itga6, Tbc1d10b, Plekhg5, Lrrc47, Tpcn1, Spata6l, Fam13a, Cd160, Ptprk, Cuta, Zmym2, Ppef1, Ssxb5,
Fbxo24, Taf1b, H2ac25, Pdxp, Mtarc1, Ypel5, Mrps25, Pld2, Piga, Zfp526, Atoh1, Trio, Plcb1, Slc67a1, Tas2r140, Mael, Dgkb, Actr3b, Zfp429, Fhl2, Agpat5, Pth2r, Cyp4f18, Pan2, F13a1,
Gas2, Rabl3, Pdxdc1, Wdr45, Pycr1, Prkx, Rps6ka5, Glp2r, Ppp1r3e, Mipep, Cacnb2, Plcl2, Pi4k2a, Ssxb10, Acsm5, Ssxa1, Abat, Erc1, Ift140, H2-Ea, Hsd17b8, Nlrp2, Epb41l3, Rpl13, Cacna1c,
Cks2, Or52i2, Rbm42, Dgki, Thrb, Ghrl, Alg1, Or10g3b, Cyp4a30b, Thap7, Slc39a4, Xlr5a, Terf1, Mapk7, Dolpp1, Decr2, Nr1d2, Fbxo25, Svip, Gas7, Ssxb9, Tnpo2, Rfx3, Myrip, Zfat,
Ints7, Elac2, Or11g1, Tas2r125
